# Uterine_epithelium

Organism: Homo sapiens
Source: Enrichr library Jensen TISSUES
Set type: genes or proteins expressed in a tissue or cell type
Resource: http://tissues.jensenlab.org/

Genes (16):
WNT7A, FAM171A1, TRO, IHH, HOXA10, SCGB1A1, MUC1, PGR, FUT1, RLIG1, TOR4A, USP1, NDC80, ESR2, CDH1, BNC1
